MP_INCREASED_CIRCULATING_INTERLEUKIN_17_LEVEL
Mus musculus, MSigDB 2026.2.Mm, Mammalian Phenotype Ontology

increase in the amount in the blood of a proinflammatory cytokine produced primarily by T-cells or their precursors

Exact source: MP:0008614

Members (19):
Il10 Plcd1 Dusp22 Adar Il23a Nfil3 Il10ra Lyn Snrnp40 Sting1 Nfkbia Nckap1l Clec4a2 Il23r Tnfaip8 Il22 Il2 Slc33a1 Ptpn6
